# Succinic acid

Organism: Homo sapiens
Source: Harmonizome dataset HMDB Metabolites of Enzymes
Set type: metabolite
Association: protein-metabolite associations by manual literature curation
Measurement: association by literature curation

Genes (44):
- ALDH5A1 (aldehyde dehydrogenase 5 family member A1)
- ALKBH1 (alkB homolog 1, histone H2A dioxygenase)
- ALKBH2 (alkB homolog 2, alpha-ketoglutarate dependent dioxygenase)
- ASPH (aspartate beta-hydroxylase)
- BBOX1 (gamma-butyrobetaine hydroxylase 1)
- EGLN1 (egl-9 family hypoxia inducible factor 1)
- EGLN2 (egl-9 family hypoxia inducible factor 2)
- EGLN3 (egl-9 family hypoxia inducible factor 3)
- HIF1AN (hypoxia inducible factor 1 subunit alpha inhibitor)
- HSD17B6 (hydroxysteroid 17-beta dehydrogenase 6)
- KDM2A (lysine demethylase 2A)
- KDM2B (lysine demethylase 2B)
- KDM8 (lysine demethylase 8 (putative))
- OXCT1 (3-oxoacid CoA-transferase 1)
- OXCT2 (3-oxoacid CoA-transferase 2)
- P3H1 (prolyl 3-hydroxylase 1)
- P3H2 (prolyl 3-hydroxylase 2)
- P3H3 (prolyl 3-hydroxylase 3)
- P4HA1 (prolyl 4-hydroxylase subunit alpha 1)
- P4HA2 (prolyl 4-hydroxylase subunit alpha 2)
- P4HA3 (prolyl 4-hydroxylase subunit alpha 3)
- P4HTM (prolyl 4-hydroxylase, transmembrane)
- PHF8 (PHD finger protein 8)
- PHYH (phytanoyl-CoA 2-hydroxylase)
- PLOD1 (procollagen-lysine,2-oxoglutarate 5-dioxygenase 1)
- PLOD2 (procollagen-lysine,2-oxoglutarate 5-dioxygenase 2)
- PLOD3 (procollagen-lysine,2-oxoglutarate 5-dioxygenase 3)
- RIOX1 (ribosomal oxygenase 1)
- RIOX2 (ribosomal oxygenase 2)
- SDHA (succinate dehydrogenase complex flavoprotein subunit A)
- SDHB (succinate dehydrogenase complex iron sulfur subunit B)
- SDHC (succinate dehydrogenase complex subunit C)
- SDHD (succinate dehydrogenase complex subunit D)
- SLC13A1 (solute carrier family 13 member 1)
- SLC13A2 (solute carrier family 13 member 2)
- SLC13A3 (solute carrier family 13 member 3)
- SLC25A10 (solute carrier family 25 member 10)
- SUCLA2 (succinate-CoA ligase ADP-forming subunit beta)
- SUCLG1 (succinate-CoA ligase GDP/ADP-forming subunit alpha)
- SUCLG2 (succinate-CoA ligase GDP-forming subunit beta)
- TET1 (tet methylcytosine dioxygenase 1)
- TET2 (tet methylcytosine dioxygenase 2)
- TET3 (tet methylcytosine dioxygenase 3)
- TMLHE (trimethyllysine hydroxylase, epsilon)

Link: http://www.hmdb.ca/metabolites/HMDB00254
